Extramedullary myeloma
Homo sapiens, DisGeNET, all sources

UMLS: C4728223
Class: Neoplastic Process

Score below 0.1, mostly text-mined (6):
SLAMF7 CD44 NCAM1 PTPRC MALAT1 MIR130A
